GO term: calcium channel inhibitor activity
Species: Arabidopsis thaliana
Database: Gene Ontology annotations
Description: Binds to and stops, prevents, or reduces the activity of a calcium channel.
Identifier: GO:0019855
Parent terms: is a calcium channel regulator activity; is a ion channel inhibitor activity
Aspect: molecular function
Evidence codes: IGI genetic interaction

Genes annotated directly (1):
- MIZ1 (MIZU-KUSSEI-like protein (Protein of unknown function, DUF617)): enables, IGI with SGD:S000001673, SGD:S000002286, SGD:S000002974 PMID:39405435
